Disease: Neurodevelopmental Disorders
Species: Homo sapiens
Database: DisGeNET, all sources
UMLS: C1535926
Class: Mental or Behavioral Dysfunction

Score 0.3 or more (93):
TANC2, TBR1, MECP2, CDKL5, STXBP1, CHD2, SCN2A, FOXG1, PTEN, TCF4, FOXP1, GRIN2B, MEF2C, POGZ, DDX3X, EEF1A2, SCN1A, SCN8A, SYNGAP1, DHX30, CTNNB1, DLG4, DYRK1A, GABRB2, GABRB3,
KCNQ2, TRIO, ZNF292, ARID1B, GNAO1, HNRNPU, KCNH1, TCF7L2, PPM1D, CASK, BRSK2, TRIP12, WDFY3, MYT1L, ANKRD11, SETD5, ASH1L, KMT2E, DOCK8, NEXMIF, ADCY5, ANK2, DNM1, DSCAM, ILF2,
ITPR1, LMX1B, KMT2A, PAK1, PAX5, PHF2, PLXNB1, PPP2R5D, PTK7, PTPN11, PURA, SLC6A1, SNAP25, SPAST, SMC1A, CUL3, SMC3, DLGAP1, CDC42BPB, SRGAP3, CERT1, NCKAP1, SRCAP, WDR45, RIMS1,
IQSEC2, TNRC6B, ZC3H4, MED13L, ADNP, SETBP1, GIGYF2, SETD2, KMT5B, WAC, CACNA2D3, KMT2C, HIVEP3, TBL1XR1, ALG13, ASXL3, KATNAL2, PARD3B

Score 0.1 to 0.3 (6):
EBF3 NKX2-1 UBE3A BRPF1 NRXN1 CNTNAP2

Score below 0.1, mostly text-mined (435):
FMR1, SHANK3, ARSD, SMARCA1, MBD5, BDNF, MTOR, PRKN, PTCHD1, BANF1, GPHN, MUL1, EHMT1, FOXP2, CBLL2, ARX, ANK3, KCNB1, PVALB, USP9X, CTCF, CNTN6, MCPH1, CACNA1C, CSNK2A1,
GRIN2A, L1CAM, MET, RELN, ARHGEF2, SATB2, AUTS2, DISC1, ACTL6B, MAGEL2, RBFOX1, DTNBP1, ASTN1, ATP1A3, CACNA1A, CSNK2B, DHPS, DLG2, DPP6, EIF5A, ELN, BPTF, GNB1, GRM5, GRM7,
HTT, HES1, HTC2, HTR7, WNK3, PSMD12, RPL10, SLC1A4, SLC2A1, SLC6A3, SMARCA2, SMARCA4, SNRPN, SOX5, SOX11, HNF1B, TSC2, VEGFA, USP7, KAT6A, KDM5C, HERC2, SETD1A, HUWE1, DEAF1,
NRG3, KDM5B, TLK2, SHANK2, TRIM32, PHF8, ZBTB20, GREM1, CYFIP2, AHDC1, BCL11A, CNTN5, NSUN2, SLC2A4RG, ZMIZ1, GATAD2B, HECW2, BCL11B, KIRREL3, NTNG2, STRADA, CNTN4, NPAS4, WDR62, MIR137,
AAVS1, ACTB, ADAM10, ADCYAP1, ADCYAP1R1, ADRA1A, ADRA2B, NUDT2, APOE, APP, BMAL1, STS, ASNS, ATP7A, AVP, BRAF, BRS3, DAGLA, CACNA1D, CACNA1E, CALB2, CALCR, CALR, CAPN1, SERPINH1,
CD38, CDH2, CDH13, CHD4, CHRNA4, CHRNA7, COL9A3, KLF6, CREBBP, CRP, CTLA4, CX3CR1, CYP2C19, CYP2C9, DARS1, BRINP1, DDX6, DIAPH1, DIO3, DMD, DOCK3, DPH1, DUSP2, EDNRA, EEF1B2,
EEF1D, EFNB2, EIF4A1, EIF4E, EIF4EBP2, EIF4G1, EN2, ENPEP, ERBB4, ESR2, EZH2, FGF2, AFF2, GAST, GABRA1, GABRG2, GABRG3, GDI1, GFAP, GNAI2, GPR42, GRIA2, GRIA4, GRIK2, GRM2,
GSTP1, GUK1, H2AZ1, HCFC1, NRG1, UBE2K, HMGN1, HNRNPH2, HPRT1, ICAM1, IL6, IL10, INSR, KCNA2, KCNMA1, KCNQ3, KIF5C, AFF3, LAMB1, LIMK1, MAB21L1, MAPT, MEF2A, MRC1, MTR,
MTRR, NCAM2, NDP, NFIC, CNOT3, NTRK1, NR4A2, ODC1, OXTR, PAFAH1B1, PC, PIK3C3, PIK3CA, PIK3CB, PIK3CD, PIK3CG, PLK1, POMC, POU3F3, PPP2CA, PTPA, PPP3CA, PSD, PTPN4, RAC3,
RARS1, OPN1LW, RNF2, ROBO1, RORB, RYR2, SCN3A, ST3GAL3, SLC6A8, SMARCB1, SMARCC2, SNCA, SOX3, SOX4, SRY, SSTR4, VAMP2, SYP, SYT1, TAF1, TFE3, TLR3, HSP90B2P, TSC1, SLC35A2,
NR1H2, VARS1, VDR, VIP, ZFX, ZNF711, ZNF142, AIMP2, KMT2D, H4C9, FZD9, H4C1, H4C4, H4C6, H4C12, H4C11, H4C3, H4C8, H4C2, H4C5, H4C13, H4C14, GNPAT, SMARCA5, CNTNAP1,
PSMG1, EIF3A, RAB11A, CCNK, HDAC3, EIF2B2, AP1S2, SNURF, PHOX2B, MBD2, TOP3B, LPAR2, AP4M1, TAOK2, LHX2, NRXN3, NRXN2, CDYL, ATG5, GABBR2, GTF2IRD1, TMEM94, ZEB2, SETDB1, TLK1,
MED13, DGCR2, FEM1B, WARS2, RACK1, CPQ, YAP1, ZBTB18, ATG7, SLU7, CXCR6, GNB5, RAI1, ALDH1L1, PDE10A, PNKP, DLGAP4, ZNF507, NTNG1, TRAK1, NFASC, KDM6B, KANK1, RHOBTB2, ARHGEF9,
ASTN2, ADGRL3, WWC1, DMXL2, CUX2, NEDD4L, TNPO3, SH2B1, UPF2, INTS1, PHGDH, ELP4, SRPX2, HPGDS, DLL1, GIT1, EJM2, EXOSC3, ATL1, SEPSECS, PHF21A, FZR1, WWOX, NLGN3, UGT1A1,
GTPBP2, FBLIM1, AHI1, NDE1, CC2D1A, BLTP3A, ULK4, DARS2, FBXW7, MEG3, KIF21A, PPP1R9A, AMBRA1, CHD7, PAG1, MEPCE, FMN2, DPYSL5, ANKS1B, ACKR3, RARS2, PCBP4, CPA6, TBC1D24, SLC12A5,
SHROOM4, PRR12, KIDINS220, NLGN4X, PCDH19, HACE1, NUFIP2, TAOK1, LRRC7, NLGN2, UNC79, CHD8, ZSWIM6, LRRC4C, EPG5, PRUNE1, TSPYL2, NPAS3, UPF3B, SECISBP2, MSANTD2, QTMAN, FAM124B, NAA15, FBXO11,
NDEL1, APH1B, KLF16, IMMP2L, PHF6, CAPS2, TANC1, ZNF804A, PIK3AP1, TPH2, H4C16, NAXE, MACROD2, RBFOX3, VPS13B, RLS1, SCAMP5, MICU2, PHACTR1, KCTD13, RAB40AL, LRRTM1, AGMO, MIR219A1, MDD1,
CCDC88C, MIR379, BDNF-AS, H4C15, WASH6P, SNORD116@, PTLS, WASHC1, PTCHD1-AS, ERICD
